Organism: Homo sapiens
Source: miEAA, GO Annotations indirect mature

microRNAs (125):
hsa-let-7a-5p hsa-let-7b-5p hsa-let-7c-5p hsa-let-7d-5p hsa-let-7e-5p hsa-let-7f-5p hsa-let-7g-5p hsa-let-7i-5p hsa-miR-1-3p hsa-miR-106b-5p hsa-miR-122-5p hsa-miR-124-3p hsa-miR-125a-5p hsa-miR-1279 hsa-miR-1294 hsa-miR-1298-5p hsa-miR-130a-3p hsa-miR-130b-3p hsa-miR-155-5p hsa-miR-17-5p hsa-miR-185-3p hsa-miR-199a-5p hsa-miR-19a-5p hsa-miR-19b-1-5p hsa-miR-19b-2-5p
hsa-miR-200c-3p hsa-miR-202-3p hsa-miR-203a-3p hsa-miR-204-3p hsa-miR-20a-5p hsa-miR-20b-5p hsa-miR-216b-3p hsa-miR-218-5p hsa-miR-224-5p hsa-miR-27b-3p hsa-miR-301a-3p hsa-miR-301b-3p hsa-miR-3119 hsa-miR-3183 hsa-miR-3192-3p hsa-miR-335-5p hsa-miR-33a-5p hsa-miR-33b-5p hsa-miR-34a-5p hsa-miR-3529-5p hsa-miR-3622a-3p hsa-miR-3622b-3p hsa-miR-3666 hsa-miR-3672 hsa-miR-3679-3p
hsa-miR-3680-3p hsa-miR-379-5p hsa-miR-3927-3p hsa-miR-4295 hsa-miR-4328 hsa-miR-433-3p hsa-miR-4433a-3p hsa-miR-4446-5p hsa-miR-4458 hsa-miR-4492 hsa-miR-4498 hsa-miR-4500 hsa-miR-4502 hsa-miR-4505 hsa-miR-450b-5p hsa-miR-454-3p hsa-miR-4646-5p hsa-miR-4710 hsa-miR-4723-3p hsa-miR-4727-5p hsa-miR-4747-5p hsa-miR-4762-3p hsa-miR-4768-3p hsa-miR-4769-3p hsa-miR-4786-5p
hsa-miR-4794 hsa-miR-5001-3p hsa-miR-5001-5p hsa-miR-503-5p hsa-miR-507 hsa-miR-5196-5p hsa-miR-519d-3p hsa-miR-520d-5p hsa-miR-524-5p hsa-miR-544b hsa-miR-557 hsa-miR-5787 hsa-miR-598-5p hsa-miR-603 hsa-miR-6074 hsa-miR-647 hsa-miR-648 hsa-miR-664a-3p hsa-miR-664a-5p hsa-miR-670-3p hsa-miR-6738-3p hsa-miR-6765-3p hsa-miR-6769b-3p hsa-miR-6795-3p hsa-miR-6800-5p
hsa-miR-6817-3p hsa-miR-6817-5p hsa-miR-6826-3p hsa-miR-6828-5p hsa-miR-6830-3p hsa-miR-6831-5p hsa-miR-6849-3p hsa-miR-6864-3p hsa-miR-6873-3p hsa-miR-6887-3p hsa-miR-6892-3p hsa-miR-7-5p hsa-miR-7110-3p hsa-miR-7154-5p hsa-miR-7162-3p hsa-miR-759 hsa-miR-762 hsa-miR-769-5p hsa-miR-8060 hsa-miR-8066 hsa-miR-8088 hsa-miR-8485 hsa-miR-877-3p hsa-miR-93-5p hsa-miR-98-5p

microRNA set: positive regulation of cation channel activity (GO:2001259)
